# sodium:potassium-exchanging atpase complex

Organism: Homo sapiens
Source: Harmonizome dataset COMPARTMENTS Curated Protein Localization Evidence Scores
Set type: cellular component
Association: protein-cellular component associations by integrating evidence from manual literature curation
Measurement: association by literature curation

Sodium:potassium-exchanging ATPases are tetrameric proteins, consisting of two large alpha subunits and two smaller beta subunits. The alpha subunits bear the active site and penetrate the membrane, while the beta subunits carry oligosaccharide groups and face the cell exterior. (Gene Ontology, GO_0005890)

Genes (11):
ATP1A4 ATP1A3 FXYD2 ATP1B1 ATP1B3 ATP1B2 ATP1A1 ATP1A2 FXYD1 ATP1B4 ATP4B
